# unconventional myosin complex

Organism: Canis lupus familiaris
Source: Gene Ontology annotations
Aspect: cellular component
Evidence codes: IBA biological aspect of ancestor; IEA electronic annotation

A portmanteau term for myosins other than myosin II.

Genes annotated directly (1):
- MYO18B (myosin XVIIIB): part of, IBA; IEA

Further genes annotated to more specific terms (1):
- DYNLL2 (dynein light chain LC8-type 2)

Identifier: GO:0016461
Parent terms: is a myosin complex
Child terms with annotated genes: myosin V complex (1)
